Stomach_Korenberg09_28genes
Homo sapiens, GeneSigDB

Table 1 Genes used to predict lymphovascular invasion of gastric cancer Asterisks denote various degrees of up-regulation in LVI+based on training profiles UT90  UT178  with CDC14 (cell division cycle 14 homolog A) especially active. Note that the EEF1A1 gene  corresponding to two different oligonucleotides (originally designated as unigene nos. 181165 and 274466) on the microarray  was selected twice with different expression values. The 28 gene-expression values were appended using the above order in constructing the input signal. Gene symbols that are not available in public databases are indicated (N/A)

Tissue: Stomach
Study organism: Human
Platform: Operon/CapitalBio Corporation 21329
Source paper: PMID 19484188, Table11

Genes (20):
COL3A1, LYZ, RPL18A, ACTA2, MRPS24, MRPS14, CDC14A, ADAT1, EEF1A1, TEP1, TRIM3, H3-3A, RPLP0, OPHN1, HSD17B1, NMU, MGP, PRODH2, PSPN, ZNF160
